Parainfluenza virus type 3
Homo sapiens, Enrichr library Rare Diseases AutoRIF ARCHS4 Predictions

Set type: genes associated with a disease
Resource: https://amp.pharm.mssm.edu/geneshot/

Genes (200):
IRF1, AMPD3, LITAF, OAS3, GRN, EMILIN2, ISG20, IFIH1, RHOG, SRC, TICAM1, AOAH, IL4R, PPP1R18, RAB35, ELF4, PIK3AP1, SIGLEC1, EFHD2, SAMD9, FCGRT, MAP2K3, ZC3H12A, LCP2, RPS6KA1,
LYN, LILRB2, HCLS1, HCK, CCR5, CD4, LCP1, SMAP2, CASP5, SPI1, CTSS, SOCS3, IFIT2, TGFB1, NFKBIE, FMNL1, TRAF1, TCIRG1, PFKFB3, IFI30, IL10RA, GRAMD1A, OSCAR, HLA-B, TMEM127,
GMIP, ANXA11, BCL3, RELB, SLC15A3, PRKCD, RSAD2, IRF9, SQOR, IFIT3, SLAMF7, CYTH1, CD274, TNF, MX1, AQP9, CHMP4B, ELL, ICAM1, IL15RA, AP5B1, CMPK2, MOB3C, PLEKHO1, SLC2A6,
TYMP, UNC93B1, PSAP, CCRL2, LILRB4, DTX3L, MX2, MGAT1, STK40, CSF2RB, EPSTI1, RAPGEF1, TLR2, PILRA, SUSD6, MAPKAPK2, GBP1, PLAUR, GPR84, CTSZ, VASP, PTPN1, RIPK1, GAK, NCKAP1L,
STAT6, ARHGEF2, ZNFX1, TOM1, OASL, DHX58, ARRB2, NFKB1, LILRB1, TAP1, CYBA, ADAM8, MPEG1, TNFRSF1B, PIM3, MYD88, CD68, SOD2, THEMIS2, ARHGAP30, CEBPB, NFKB2, TNFAIP2, IFNGR2, EHD1,
APOL6, SIRPA, C3AR1, ADGRE2, OAS1, NLRC5, MSC, OAS2, STXBP2, STAT5A, OGFR, ITGAX, ADORA2A, LAP3, RASSF5, ABCD1, GPR132, LGALS9, HELZ2, ARAP1, DDX60L, STX11, IL27, IRF5, CCR1,
EHBP1L1, PTAFR, HLA-E, TNIP1, MYO9B, GBP2, CD40, NCF2, HLA-A, IFI35, SOCS1, NADK, RNF19B, TRIM25, MVP, SH3BP1, PML, PARP12, MMP19, PIK3R5, MAN2B1, LILRB3, SIGLEC9, FCER1G, MYO1G,
ADA2, LAPTM5, IRF7, TLR8, SLC43A2, NOD2, CD53, ACOD1, IRAK2, SECTM1, NINJ1, TEP1, PARP14, SBNO2, ACSL1, LILRA6, C5AR1, ARHGAP27, TNFRSF14, CYTH4, PLEKHO2, IL1RN, APOL3, PARP10, APOBR
